Organism: Caenorhabditis elegans
Source: WormEnrichr library GO Molecular Function 2018
Set type: genes annotated to a Gene Ontology molecular function

Genes (10):
C14E2.4, dpy-18, egl-9, M04D5.1, pdi-1, pdi-2, phy-2, phy-3, phy-4, Y43F8B.19

Gene set: peptidyl-proline 4-dioxygenase activity (GO:0031545)
